Organism: Nakaseomyces glabratus CBS 138
Source: Gene Ontology annotations
Aspect: molecular function
Evidence codes: IEA electronic annotation

Genes annotated directly (1):
- CAGL0C01925g: enables, IEA

GO term: RNA NAD+-cap (NAD+-forming) hydrolase activity
Catalysis of the reaction: a 5'-end NAD+-phospho-ribonucleoside in mRNA + H2O = a 5'-end phospho-ribonucleoside in mRNA + H+ + NAD+.
Identifier: GO:0110152
Synonyms: RNA NAD-cap (NAD-forming) hydrolase activity
Parent terms: is a hydrolase activity, acting on acid anhydrides, in phosphorus-containing anhydrides; is a catalytic activity, acting on RNA
